Gene list: This genes are the seed genes of the Malignant Mesothelioma disease. This list is not complete!
Species: Homo sapiens
Database: Enrichr library Enrichr Users Contributed Lists 2020
Set type: gene lists contributed by users
Resource: https://maayanlab.cloud/Enrichr

Genes (74):
- AGO1 (argonaute RISC component 1)
- AGO2 (argonaute RISC catalytic component 2)
- ANXA2 (annexin A2)
- ANXA2P2 (annexin A2 pseudogene 2)
- APOA1 (apolipoprotein A1)
- BAP1 (BRCA1 associated deubiquitinase 1)
- BCL10 (BCL10 immune signaling adaptor)
- BCL2 (BCL2 apoptosis regulator)
- C9 (complement C9)
- CCL18 (C-C motif chemokine ligand 18)
- CCL3 (C-C motif chemokine ligand 3)
- CCL3L1 (C-C motif chemokine ligand 3 like 1)
- CCL3L3 (C-C motif chemokine ligand 3 like 3)
- CCL5 (C-C motif chemokine ligand 5)
- CCL7 (C-C motif chemokine ligand 7)
- CCNE2 (cyclin E2)
- CDK6 (cyclin dependent kinase 6)
- CDKN1A (cyclin dependent kinase inhibitor 1A)
- CDKN2A (cyclin dependent kinase inhibitor 2A)
- CLEC11A (C-type lectin domain containing 11A)
- COPG1 (coat protein complex I subunit gamma 1)
- CTNNB1 (catenin beta 1)
- CXCL12 (C-X-C motif chemokine ligand 12)
- CXCL13 (C-X-C motif chemokine ligand 13)
- DDX3X (DEAD-box helicase 3 X-linked)
- EGFR (epidermal growth factor receptor)
- EPHX1 (epoxide hydrolase 1)
- F9 (coagulation factor IX)
- FGF9 (fibroblast growth factor 9)
- FN1 (fibronectin 1)
- FTH1 (ferritin heavy chain 1)
- GPR37 (G protein-coupled receptor 37)
- HDAC4 (histone deacetylase 4)
- HGF (hepatocyte growth factor)
- IFNG (interferon gamma)
- IGF2BP3 (insulin like growth factor 2 mRNA binding protein 3)
- IL12B (interleukin 12B)
- IL1A (interleukin 1 alpha)
- IL2RA (interleukin 2 receptor subunit alpha)
- IL3 (interleukin 3)
- IL6 (interleukin 6)
- ILK (integrin linked kinase)
- KIT (KIT proto-oncogene, receptor tyrosine kinase)
- MDK (midkine)
- MET (MET proto-oncogene, receptor tyrosine kinase)
- MIF (macrophage migration inhibitory factor)
- MTMR4 (myotubularin related protein 4)
- MUC1 (mucin 1, cell surface associated)
- NAT1 (N-acetyltransferase 1)
- NAT2 (N-acetyltransferase 2)
- NF2 (NF2, moesin-ezrin-radixin like (MERLIN) tumor suppressor)
- OSMR (oncostatin M receptor)
- PARP1 (poly(ADP-ribose) polymerase 1)
- PTPRF (protein tyrosine phosphatase receptor type F)
- PYCARD (PYD and CARD domain containing)
- RAF1 (Raf-1 proto-oncogene, serine/threonine kinase)
- RXRA (retinoid X receptor alpha)
- RYR2 (ryanodine receptor 2)
- SDC1 (syndecan 1)
- SETD2 (SET domain containing 2, histone lysine methyltransferase)
- SETDB1 (SET domain bifurcated histone lysine methyltransferase 1)
- SF3B1 (splicing factor 3b subunit 1)
- SLC2A1 (solute carrier family 2 member 1)
- SOD2 (superoxide dismutase 2)
- TBL1XR1 (TBL1X/Y related 1)
- TF (transferrin)
- TNFRSF8 (TNF receptor superfamily member 8)
- TP53 (tumor protein p53)
- TRAF7 (TNF receptor associated factor 7)
- TXN (thioredoxin)
- ULK2 (unc-51 like autophagy activating kinase 2)
- VIM (vimentin)
- WT1 (WT1 transcription factor)
- WWC1 (WW and C2 domain containing 1)
